Organism: Homo sapiens
Source: DisGeNET, all sources
Class: Neoplastic Process

Score below 0.1, mostly text-mined (17):
VEGFA, PECAM1, JAG1, ERBB2, HIF1A, KDR, KRT19, LY6E, PLD2, PTN, SMN1, SMN2, CD93, SETD2, P4HTM, MMRN2, EIF2AK4

Disease: Blood Vessel Tumors
UMLS: C4722524
